Organism: Rattus norvegicus
Source: Alliance of Genome Resources disease annotations
Evidence codes: IEA electronic annotation

Associated genes (1):
- Sox18 (SRY-box transcription factor 18): implicated via orthology, IEA based on SOX18 (Hsa)

Disease: hypotrichosis-lymphedema-telangiectasia syndrome
A syndrome characterized by onset at birth or early childhood of progressive hypotrichosis, lymphedema, and telangiectasia that has material basis in homozygous or compound heterozygous mutation in the SOX18 gene on chromosome 20q13.33.
Identifier: DOID:0111361
Synonyms: HLTS
Parent terms: is a autosomal recessive disease; is a telangiectasis; is a syndrome; is a hypotrichosis; is a lymphedema
Child terms with annotated genes: hypotrichosis-lymphedema-telangiectasia-renal defect syndrome (1)
